Organism: Homo sapiens
Source: Harmonizome dataset GO Biological Process Annotations 2015
Set type: biological process

Genes (622):
AAAS, ACTR1A, AHCTF1, AHR, AJUBA, AKAP9, ALMS1, ANAPC1, ANAPC10, ANAPC11, ANAPC2, ANAPC4, ANAPC5, ANAPC7, ANKLE2, ANXA11, APEX1, APEX2, APPL1, APPL2, ARF6, ARL2, ARL8B, ARPP19, ATR,
AURKA, AURKB, AURKC, AVPI1, AZI2, B9D2, BANF1, BANP, BCCIP, BEX2, BIRC5, BLCAP, BLZF1, BORA, BRD7, BRSK1, BTRC, BUB1, BUB1B, BUB3, CABLES1, CABLES2, CAMK1, CASP8AP2, CCAR1,
CCAR2, CCDC124, CCNA1, CCNA2, CCNB1, CCNB2, CCNB3, CCND1, CCND2, CCND3, CCNDBP1, CCNE1, CCNE2, CCNH, CCNO, CCNT1, CCNT2, CCP110, CCPG1, CDC14A, CDC16, CDC20, CDC23, CDC25A, CDC25B,
CDC25C, CDC26, CDC27, CDC45, CDC6, CDC7, CDC73, CDCA5, CDCA8, CDK1, CDK2, CDK20, CDK2AP1, CDK4, CDK5, CDK5RAP2, CDK6, CDK7, CDKN1A, CDKN1B, CDKN2A, CDKN2B, CDKN2C, CDKN2D, CDT1,
CENPA, CENPC, CENPE, CENPF, CENPH, CENPI, CENPK, CENPL, CENPM, CENPN, CENPO, CENPP, CENPQ, CENPT, CENPU, CENPW, CEP131, CEP135, CEP152, CEP164, CEP250, CEP290, CEP41, CEP43, CEP57,
CEP63, CEP70, CEP72, CEP76, CEP78, CETN2, CHAF1A, CHAF1B, CIB1, CINP, CKAP5, CKS1B, CLASP1, CLASP2, CLIP1, CNEP1R1, CNTRL, CPAP, CREBL2, CROCC, CSNK1D, CSNK2A1, CSNK2A2, CSNK2B, CTCFL,
CTDNEP1, CUL1, CUL4B, CUZD1, CYLD, DAB2IP, DBF4, DBF4B, DCTN1, DCTN2, DCTN3, DHFR, DIXDC1, DMTF1, DNA2, DSN1, DTYMK, DYNC1H1, DYNC1I2, DYNLL1, DYRK1A, E2F1, E2F2, E2F3, E2F4,
E2F5, E2F8, EGFL6, EID1, EMD, ENSA, ENTR1, EP300, ERBIN, ERCC6L, ERF, ERH, ESCO1, ESCO2, ESPL1, EVI5, EXO1, FAM32A, FANCI, FBXO43, FBXO5, FBXW11, FEN1, FER, FOXM1,
FZR1, GAK, GINS1, GINS2, GINS4, GMNC, GMNN, GNAI1, GNAI2, GNAI3, GOLGA2, GORASP1, GORASP2, GPER1, GPS1, GPS2, GSPT2, H1-8, H2AX, HACE1, HAUS2, HCFC1, HDAC1, HDAC8, HJURP,
HMG20B, HSP90AA1, IKZF1, INCENP, ING1, INSM1, ITGB3BP, JAG2, KCTD11, KIF18A, KIF18B, KIF20A, KIF23, KIF2A, KIF2B, KIF2C, KLK10, KMT5A, KNL1, KNTC1, KRT18, LIG1, LIG3, LIG4, LIN37,
LIN52, LIN54, LIN9, LLGL2, LMNA, LPIN1, LZTS1, MAD1L1, MAD2L1, MAEA, MAP3K8, MAPK1, MAPK13, MAPK3, MAPK4, MAPK6, MAPK7, MAPRE1, MARVELD1, MASTL, MAU2, MCIDAS, MCM10, MCM2, MCM3,
MCM4, MCM5, MCM6, MCM7, MCM8, MCPH1, MCTS1, MIS12, MNAT1, MND1, MNS1, MRPL41, MYBL2, MYOG, NASP, NBN, NCAPD2, NCAPD3, NCAPG, NCAPG2, NCAPH, NCAPH2, NDC80, NDE1, NDEL1,
NEDD1, NEK2, NEK4, NEK6, NEK8, NEK9, NINL, NIPBL, NOLC1, NR2C2, NSL1, NUDC, NUF2, NUMA1, NUP107, NUP133, NUP153, NUP155, NUP160, NUP188, NUP205, NUP210, NUP214, NUP35, NUP37,
NUP42, NUP43, NUP50, NUP54, NUP58, NUP62, NUP85, NUP88, NUP93, NUP98, ODF2, OFD1, OPTN, ORC1, ORC2, ORC3, ORC4, ORC5, ORC6, OSGIN2, PAFAH1B1, PAK1, PAK2, PAK3, PAK4,
PAK5, PAK6, PARD3, PARD3B, PARD6A, PARD6B, PARD6G, PCM1, PCNA, PCNP, PCNT, PDCD2L, PDS5A, PDS5B, PELO, PFDN1, PHF13, PHF8, PIM1, PIM3, PIN1, PIWIL1, PIWIL2, PIWIL3, PIWIL4,
PKMYT1, PKN2, PLK1, PLK3, PLK4, POC5, POLA1, POLA2, POLD1, POLD2, POLD3, POLD4, POLE, POLE2, POM121, PPP1CA, PPP1CB, PPP1CC, PPP1R12A, PPP1R12B, PPP1R1C, PPP2CA, PPP2R1A, PPP2R2A, PPP2R2D,
PRDM5, PRIM1, PRIM2, PRKACA, PRKAR2B, PRKCA, PRKCB, PRKCD, PRKCE, PRPF40A, PRR5, PSMA1, PSMA2, PSMA3, PSMA4, PSMA5, PSMA6, PSMA7, PSMA8, PSMB1, PSMB10, PSMB11, PSMB2, PSMB3, PSMB4,
PSMB5, PSMB6, PSMB7, PSMB8, PSMB9, PSMC1, PSMC2, PSMC3, PSMC3IP, PSMC4, PSMC5, PSMC6, PSMD1, PSMD10, PSMD11, PSMD12, PSMD13, PSMD14, PSMD2, PSMD3, PSMD4, PSMD5, PSMD6, PSMD7, PSMD8,
PSMD9, PSME1, PSME2, PSME3, PSME4, PSMF1, PTP4A1, PTPN11, PTPN6, PTTG1, PYHIN1, RAB1A, RAB2A, RAB8A, RABGAP1, RACK1, RAD21, RAE1, RANBP2, RANGAP1, RASSF2, RASSF4, RB1, RB1CC1, RBBP4,
RBBP8, RBL1, RBL2, RBM38, RBM7, RCBTB1, RCC2, REC114, RFC1, RFC2, RFC3, RFC4, RFC5, RGS2, RIF1, RINT1, RNF2, RPA1, RPA2, RPA3, RPA4, RPS27, RPS27A, RPS6KA1, RPS6KA3,
RRM1, RRM2, RSPH1, SDCCAG8, SEC13, SEH1L, SENP5, SEPTIN1, SEPTIN10, SEPTIN11, SEPTIN12, SEPTIN14, SEPTIN3, SEPTIN4, SEPTIN8, SEPTIN9, SET, SFI1, SGO1, SGO2, SIAH1, SIAH2, SIRT2, SKA1, SKA2,
SKP1, SKP2, SLC26A8, SMC1A, SMC2, SMC3, SMC4, SMPD3, SPC24, SPC25, SPDL1, SPDYC, SPECC1L, SPIN1, SPIN2A, SPIN2B, SPOUT1, SRC, SSNA1, STAG1, STAG2, STEAP3, STK10, STRADA, STRADB,
SUPT5H, SUV39H1, TACC1, TAF1, TAOK1, TDRD1, TERF2, TET2, TEX19, TFDP1, TFDP2, THAP1, THAP5, TLK1, TLK2, TMEM250, TMPRSS11A, TOP2A, TP53BP2, TPR, TRIM21, TRNP1, TSPYL2, TUBA1A, TUBA4A,
TUBB, TUBB4A, TUBB4B, TUBG1, TUBG2, TUBGCP2, TUBGCP3, TUBGCP4, TUBGCP5, TUBGCP6, TUSC2, TXLNG, TXNIP, TYMS, UBA3, UBA52, UBB, UBC, UBE2C, UBE2D1, UBE2E1, UHRF1, UHRF2, URGCP, USO1,
USP16, USP2, USP22, USP3, USP39, UTP14C, VRK1, WAPL, WBP2NL, WEE1, WTAP, XPO1, XRCC2, YWHAE, YWHAG, ZFYVE19, ZMYND11, ZNF16, ZNF318, ZW10, ZWILCH, ZWINT

Gene set: cell cycle
The progression of biochemical and morphological phases and events that occur in a cell during successive cell replication or nuclear replication events. Canonically, the cell cycle comprises the replication and segregation of genetic material followed by the division of the cell, but in endocycles or syncytial cells nuclear replication or nuclear division may not be followed by cell division. (Gene Ontology, GO_0007049)
Link: http://amigo.geneontology.org/amigo/term/GO:0007049
